glycine encephalopathy
Xenopus tropicalis, Alliance of Genome Resources disease annotations

An amino acid metabolic disorder that involves abnormally high levels of the amino acid glycine in bodily fluids and tissues.

Identifier: DOID:9268
Synonyms: GCE; glycine encephalopathies; NKH; non ketotic hyperglycinemia; nonketotic hyperglycinemia; non-ketotic hyperglycinemias
Parent terms: is a autosomal recessive disease; is a Metabolic Brain Diseases, Inborn; is a amino acid metabolic disorder
Child terms with annotated genes: glycine encephalopathy 2 (1); glycine encephalopathy 1 (1); multiple mitochondrial dysfunctions syndrome 2 (1)
Evidence codes: IEA electronic annotation

Associated genes (5):
- amt (aminomethyltransferase): implicated via orthology, IEA based on AMT (Hsa)
- gcsh (glycine cleavage system protein H (aminomethyl carrier)): implicated via orthology, IEA based on GCV3 (Sce)
- gldc (glycine decarboxylase): implicated via orthology, IEA based on GLDC (Hsa), Gldc (Dme), Gldc (Mmu), gldc (Dre)
- lipt2 (lipoyl(octanoyl) transferase 2): implicated via orthology, IEA based on LIP2 (Sce)
- slc6a9 (solute carrier family 6 member 9): implicated via orthology, IEA based on SLC6A9 (Hsa), Slc6a9 (Mmu)

Further genes annotated to more specific terms (1):
bola3
